Cytotoxic CD4+ T cell, Peripheral blood
Homo sapiens, CellMarker 2.0

Cell Ontology: CL:0000934
Papers: Maintenance of Functional CD57+ Cytolytic CD4+ T Cells in HIV+ Elite Controllers. Frontiers in immunology 2019 (PMID 31440240)
Tissue: Peripheral blood
Condition: normal

Marker genes (1):
- B3GAT1 (beta-1,3-glucuronyltransferase 1): reported as CD57; experiment (PMID 31440240)
